Organism: Homo sapiens
Source: Harmonizome dataset DisGeNET Gene-Disease Associations
Set type: disease
Association: gene-disease associations curated from genetic association studies
Measurement: genetic association by data aggregation from genome-wide association and other genetic association studies

Genes (92):
ABCC8 ADGRV1 ADSL AFG3L2 ALDH5A1 ALDH7A1 AP3D1 ARX ASAH1 BRAT1 BTD BUB1B CAMK2A CARS2 CDKL5 CHD2 CILK1 CPLX1 CUX2 DHDDS DNM1 DNM1L DPM2 EFHC1 EPM2A
GABRA1 GABRB3 GABRD GABRG2 GAMT GBA1 GCK GLB1 GRN HACE1 HCN1 IER3IP1 INS KCNC1 KCNJ11 KCNT2 KCTD7 LNPK MAPK10 MBOAT7 MFSD8 MT-ATP6 MT-ND1 MT-ND2 MT-ND3
MT-ND4 MT-ND5 MT-ND6 NACC1 NDE1 NDUFA1 NEXMIF NGLY1 NHLRC1 NUS1 PCDH12 PCDH19 PDX1 PHGDH PIGA PLAGL1 PPP3CA PRDM8 PRICKLE1 SAMD12 SCN1A SCN1B SCN2A SCN9A SDHA
SDHAF1 SDHB SDHD SIK1 SLC12A5 SLC25A15 SLC25A22 SMS STAT3 STX1B STXBP1 TBC1D24 TK2 TRAPPC9 TRIT1 YARS2 ZFP57

Gene set: Generalized Myoclonic Seizures
Seizures with sudden, brief (< 100 msec) involuntary single or multiple contraction(s) of muscles(s) or muscle groups of variable topography (axial, proximal limb, distal). (Human Phenotype Ontology, HP_0002123)
Link: https://www.disgenet.org/browser/0/1/0/C4021759
